podocyte development
Sus scrofa, Gene Ontology annotations

The process whose specific outcome is the progression of a glomerular visceral epithelial cell over time, from its formation to the mature structure. A glomerular visceral epithelial cell is a specialized epithelial cell that contains 'feet' that interdigitate with the 'feet' of other glomerular epithelial cells.

Identifier: GO:0072015
Synonyms: glomerular visceral epithelial cell development
Parent terms: is a glomerular epithelial cell development; part of podocyte differentiation
Child terms with annotated genes: metanephric podocyte development (1)
Aspect: biological process
Evidence codes: IEA electronic annotation

Genes annotated directly (3):
- JAG1 (jagged canonical Notch ligand 1): involved in, IEA
- NPHS1 (NPHS1 adhesion molecule, nephrin): involved in, IEA
- MYO1E (myosin IE): involved in, IEA

Further genes annotated to more specific terms (1):
NPHS2
